Therapeutic Target Database, literature-reported target

Drugs by highest clinical status
Investigative: ML297 (activator); PIP2 (activator)

Function: This potassium channel is controlled byG proteins. Inward rectifier potassium channels are characterized by a greater tendency to allow potassium to flow into the cell rather than out of it. Their voltage dependence is regulated by the concentration of extracellular potassium; as external potassium is raised, the voltage range of the channel opening shifts to more positive voltages. The inward rectification is mainly due to the blockage of outward current by internal magnesium. This receptor plays a crucial role in regulating the heartbeat.
Class: Inward rectifier potassium channel
Synonyms: Potassium channel, inwardly rectifying subfamily J member 3; KCNJ3; Inward rectifier K(+) channel Kir3.1; GIRK1; G proteinactivated inward rectifier potassium channel 1
Gene: KCNJ3
Target: Inward rectifier potassium channel Kir3.1 (KCNJ3)
